Organism: Homo sapiens
Source: Harmonizome dataset Klijn et al., Nat. Biotechnol., 2015 Cell Line Gene CNV Profiles
Set type: cell line
Association: gene-cell line associations by copy number variation of gene across cell lines
Measurement: copy number variation by microarray

High copy number (1014):
AAAS DDIT3 CALCOCO1 SOS1 FANCL HNRNPA1 LOC100240735 DCTN2 AVIL LOC100652999 CBX5 LINC01122 MIR3198-2 DCLK2 MAP3K12 MIR616 MIR615 SOS1-IT1 TARBP2 REL-DT HOXC13-AS CTDSP2 NFE2 EEF1AKMT3 ATP5MC2
SP1 CYP27B1 TSFM FLJ12825 ATF7 MEIS1-AS3 SP7 VRK2 HOTAIR MIR4778 MARCHF9 LOC285423 LOC375196 SMUG1 LOC100240734 PARP8 INHBC INHBE MIR26A2 MBD6 ARHGAP9 AMHR2 HOXC9 HOXC8 HOXC5
HOXC4 HOXC6 ARHGEF33 PCBP2 PRR13 MARS1 NPFF GLI1 MIR196A2 METTL1 PP12719 PAPOLG KIF5A HOXC11 HOXC10 HOXC13 HOXC12 MIR4432 LINC02381 BCL11A EMB A2ML1 RIMKLB KLRG1 PHC1
M6PR A2M LINC00612 A2M-AS1 SPRED2 KRR1 GLIPR1 SSRP1 CNOT12 P2RX3 IGHV1OR15-9 CHEK2P2 GLYATL2 GLYAT CNTF ZFP91 LPXN ZFP91-CNTF RXYLT1 APLNR LRRC55 OR9I1 OR6Q1 AICDA MFAP5
MIR148B OR1S1 OR1S2 OR9Q2 OR9Q1 OR10Q1 OR10W1 PRG3 PRG2 OR5B2 OR5B12 SLC43A3 OR5B21 OR4A15 OR5AR1 OR5AP2 OR5M1 PELI1 OR5M10 MIR4433A CLEC3A AFTPH RAB1A MIR4434 ACTR2
CEP68 OR4C15 OR4C16 OR5B17 OR5B3 PEX13 LOC339803 REL PUS10 DEMA1 SANBR AHSA2P VAT1L COPZ1 OR5M11 MEIS1 B4GALNT1 AGAP2 OS9 TSPAN31 PIP4K2C ARHGEF25 LEMD3 SLC26A10P AGAP2-AS1
CDK4 DTX3 LOC100507073 LINC00937 CLEC4E CLEC4D CLEC6A CDH2 MAPT STH LOC646214 CXADRP2 NBEAP1 LINC01193 GOLGA6L6 MIR3118-4 HERC2P3 MIR5701-2 MIR5701-1 GOLGA8CP POTEB2 NF1P2 OR5AK4P OR5AK2 GET4
OR9G1 OR9G9 SUN1 DNAAF5 IQCE LINC00309 LOC100507006 CARD11 AMZ1 TTYH3 PRKAR1B SERTAD2 GNA12 SLC1A4 LOC339807 LGALSL LOC727924 OR4C46 MAPT-AS1 SPPL2C OR4A5 OR4A16 MAPT-IT1 OR9G4 OR5M8
OR8U3 OR5M9 OR5M3 VPS54 UGP2 LOC100129434 OR5D14 OR5D13 OR5D18 OR5L1 OR5L2 OR5D16 LOC400958 CCT4 MIR217 MIR216B MIR216A MIR1268A FAM161A OR8J1 OR8U9 OR8U8 OR8U1 OR8H1 OR8K3
OR8K1 BRAT1 OR5T1 OR5T3 OR5T2 LFNG MIR4648 OR5J2 OR8K5 OR8J3 OR8H3 ADAP1 PCAT18 TAF4B LOC100506787 SS18 PSMA8 KCTD1 AQP4-AS1 CHST9 RBM22P1 OR4N3P OR4M2 OR4N4 TRIM51HP
ZNF521 AQP4 LOC100506844 ATP23 WDPCP MDH1 DBIL5P2 KCNC2 SMTNL1 ZDHHC5 YPEL4 TMX2 TMX2-CTNND1 CTNND1 SELENOH BTBD18 MED19 CLP1 MIR130A SERPING1 TIMM10 UBE2L6 MAD1L1 OR5I1 TRIM51
LOC100507561 OR5W2 OR5AS1 OR5F1 OR8I2 OR7E5P OR10AG1 OR8H2 COMMD1 B3GNT2 MIR5192 GPER1 RTN4RL2 SLC43A1 LOC642131 COX19 LOC100128374 OR4C6 CHLSN ELFN1 TRIM48 SNX8 NUDT1 HLF MRM2
LOC100132215 OTX1 MIR4655 USP34 MMD DPY19L2 ACVR2B ACAA1 DLEC1 XYLB BOD1L2 MYD88 LINC-ROR SNORA70B XPO1 INTS1 EIF3B ACVR2B-AS1 OXSR1 FAM20C LOC442497 FOXL3-OT1 LOC100131372 TFAMP1 PLCD1
VILL TMEM100 EHBP1 ST8SIA3 EXOG SLC22A13 SLC22A14 ATXN7L3B PVT1 CSRNP1 DSTNP4 TTC21A CX3CR1 XIRP1 LOC401296 TMEM184A GORASP1 MAFK LOC100128653 OR4S2 PSMG3 PSMG3-AS1 ZFAND2A WDR48 TMEM17
FLJ44511 PDGFA SCN5A SCN11A MIR1205 CHST12 SCN10A MIR1207 LOC100507642 LINC02912 CYP2W1 NPAS3 GPR146 LOC100507377 TRHDE-AS1 STXBP4 MANBAL MICALL2 MIR1206 OR4P4 OR4C11 SRC VSTM2L EGLN3 NNAT
BLCAP MIR339 UNCX CTNNBL1 LINC01599 LINC01588 RCE1 LRFN4 PC MIR3163 LOC100506499 ARHGAP5-AS1 ARHGAP5 DTD2 GPR33 TSLIG2 LOC100506473 DNAH6 NUBPL LOC100287792 ETV6 FHL2 TGFBRAP1 RHOD SYT12
LINC00489 MIR1208 FUNDC2P2 SUCLG1 AUTS2 TRABD2A GPR45 C11orf86 REREP3 KDM2A LOC285000 RAD9A PPP1CA ST3GAL5 TBC1D10C LOC100130987 POLD4 TGOLN2 TCF7L1 ZNF726 CLCF1 GRK2 SSH3 ANKRD13D LOC100505851
ATOH8 TMSB10 RETSAT CARNS1 KCMF1 CLCNKB RBM23 MIR1204 PRMT5-AS1 PRMT5 RPS6KB2 PTPRCAP ZNF254 CORO1B GPR152 TMEM134 CABP4 PNPT1 ELMOD3 GNLY USP39 SFTPB C2orf68 HAVCR1P1 REM2
LRP10 CDK2AP2 AIP PITPNM1 TBX10 ACY3 GSTP1 TMEM150A VAMP5 VAMP8 RNF181 GEMIN6 GGCX CAPG LOC284950 MMP14 SPTB EFEMP1 MIR4707 HAUS4 AJUBA CABP2 SH2D6 ERG28 NDUFV1
MAT2A LOC100630918 DHX57 FLVCR2 NUDT8 DOC2GP TTLL5 ALDH3B2 PLEKHG3 MORN2 LOC100506290 NFKBIA TGFB3 IFT43 DORIP1 CHURC1 FAM86C2P KLHL28 SLC7A7 GPX2 MRPL52 SNORD127 FANCM PRPF39 FKBP3
MIS18BP1 TMEM253 ZNF219 DAD1 ABHD4 ARHGEF40 TOGARAM1 RAB15 BATF OXA1L MYC JDP2 PARP2 LINC01095 SMAD1 LSM6 LOC345051 RNASE7 RNASE8 FOS TPPP2 RNASE13 TEP1 NDRG2 MMAA
CHURC1-FNTB ZC2HC1C ACYP1 MLH3 TMED10 OR5AU1 RPS6KL1 C4orf51 RPPH1 LINC01220 SALL2 NEK9 PGF OR10G2 OR10G3 OR4E2 EIF2B2 ZNF827 HHIP-AS1 TTC5 HHIP SNORD126 FSCB CCNB1IP1 FNTB
MIR4706 LOC100507513 OR6S1 SLC39A2 METTL17 APEX1 OSGEP KLHL33 PIP4P1 CTDSPL RNASE12 RNASE4 ANG AKAP6 RNASE2 EDDM3A PNP EDDM3B THRB-AS1 OR11G2 CCDC196 RNASE1 FRMD6-AS2 MIR4708 MOBP
OR11H6 OR11H4 TRHDE RNASE11 MIR4792 SNORA6 SNORA62 RPSA APRG1 UBE2E2 FRMD6-AS1 FRMD6 RNASE6 LOC100506321 MAX MIR3118-3 TRIM9 RNASE10 SLC25A38 ANO1 CRHR1 RNASE3 GOLGA4 UBE2E2-DT RNASE9
TMX1 EPM2AIP1 MLH1 THRB STAC CCR8 CCDC85A ITGA9 LRRC3B MIR3118-1 ANKRD20A12P MIR3118-2 RNASE2CP CCT2 MIR3913-2 MIR3913-1 LRRFIP2 RARB PYGL FRS2 MIR26A1 LRRC10 BEST3 TRANK1 DCLK3
LOC339862 ABHD12B SLC25A21 CPSF6 MIR1279 LINC00640 SSTR1 PAX9 SFTA3 MBIP TOP6BL SLC25A21-AS1 FOXA1 RAB3IP MYRFL MIPOL1 LYZ TMEM43 TTC6 MSRB3 NKX2-8 CHCHD4 LINC00639 NKX2-1 PTCSC3
YEATS4 XPC NUP210 CAPN7 FGD5P1 NKX2-1-AS1 FGD5-AS1 SH3BP5-AS1 CLEC14A COL6A4P1 TPRXL NFATC1 NR2C2 MIR4503 MRPS25 RBSN FGD5 COLQ LSM3 MIR4270 EAF1 METTL6 SLC6A11 LINC00606 SH3BP5
HDAC11 ZNF236 ACKR3 APBA2 WDR1 FAM194C SDK1 RPL32 OCA2 SETD5 HRH1 CCDC174 PLCL2 LRRN1 CAND2 IQSEC1 LOC100128644 WNT7A SETMAR MIR3714 THUMPD3-AS1 SNORA7A OXNAD1 GOLGA6L7 LOC100131655
GRIP2 SLC6A6 TOM1L1 COX11 THUMPD3 MBP ATG7 RFTN1 LINC00929 UGT1A3 DPH3 PDCD6IPP2 IGKV1OR10-1 SEC13 GHRLOS GHRL LOC400661 DNAJB3P TIMP4 FBLN2 SLC6A1 HERC2 LOC100133039 TATDN2 UGT1A4
SYN2 LOC100505853 LOC100132202 UGT1A1 HERC2P9 SLC6A1-AS1 LINC00852 MGA SUMF1 DUOX2 GOLGA8G GOLGA8F MIR4509-2 MIR4509-3 LOC645202 ITPR1 LOC100286922 MIR378B GOLGA8M MAPKBP1 SMIM21 LOC100289656 MROH2A WHAMMP2 CATSPER2
OTUD7A LOC400654 DUOXA2 EGOT ATP10A SORD PTGR3 MIR626 LOC339298 ZNF516 VGLL4 RMDN3 LOC93463 TAMM41 DAZL STRC LHFPL4 FBXO15 BHLHE40-AS1 ATP2B2 LOC100508782 TIMM21 FLJ44313 CNTN4-AS2 TSHZ1
ZSCAN29 MAPDA TUBGCP4 JMJD7 TP53BP1 LINC00305 PPIP5K1 MAP1A GCHFR ELL3 BHLHE40 TYRO3 LCMT2 DUOXA1 CKMT1B SERPINB8 CKMT1A SRGAP3 GALNT15 RTF1 LINC00620 LOC100293612 LOC400553 TGM7 TGM5
TERB2 SRGAP3-AS2 SERF2 MIR1282 SERINC4 PLA2G4F PDIA3 COPS8 ZNF492 DLGAP4 LOC100129055 ROCK1 SERF2-C15ORF63 LMCD1 MTMR14 RPAP1 MIR4715 LOC283710 CCNDBP1 SHF ZNF33A DCC MRPL42P5 KLF13 CATSPER2P1
HYPK LOC374890 MIR885 LINC00908 ZNF25 HMGN2P46 SRGAP3-AS3 C15orf62 ST6GAL2 MIR4318 DNAJC17 ZNF37A STARD9 CDAN1 LINC01630 SLC30A4 ZFYVE19 IRAK2 BLOC1S6 EPB42 ZNF99 LMCD1-AS1 BANP ZNF248 MIR211
MIR4320 DIPK1C CCDC32 DUOX1 UBE2CP4 MLPH SLC28A2 MARCHF10 LOC100128714 JMJD7-PLA2G4B MIR633 CXXC1 ITPKA SNORD58A SNORD58B MBD1 LTK AAR2 CYB5A LOC100287010 GALR1 EPB41L1 ARHGAP10 SNORD58C MIR1539
RPL17 AFG2B LINC01102 ZNF33BP1 RPL17-C18orf32 LINC01191 MFAP1 WDR76 LOC100499194 PIN4P1 LOC100130938 MRC2 LINC00312 LINC01114 SMAD4 MYO5B CNDP2 MIR1233-1 GOLGA8A CPNE9 GATM ME2 THBS1 MIR147B COXFA4L3
PLA2G4B GOLGA2P9 PANTR1 ELAC1 ACTR3 COL6A3 LOC100506191 LOC654342 SH3RF3 KIAA1328 RGPD4-DT RGPD4 PIK3C3 RNF152 METTL2A RAB5IF SLA2 TGIF2-RAB5IF DLST TGIF2 JAGN1 CFAP53 IL17RC CIDEC IL17RE
IVD KNSTRN TMCO5A SOWAHC C18orf32 PPP1R14D TRPM1 PLA2G4D MEX3C NDRG3 ZNF728 HDHD2 GREB1L CHST14 SSUH2 BAHD1 ZCCHC2 MIR4310 ZBTB7C-AS2 KATNAL2 MYL9 ELOA3BP ELOA2 ELOA3DP ELOA3P
TLK2 ZNF98 SEPTIN10 KC6 BRPF1 ARPC4 ZNF429 OGG1 LIPG PIAS2 CAMK1 ARPC4-TTLL3 TCF4 TADA3 LINC00907 SPTBN5 LOC729164 MIR4265 SH3RF3-AS1 SKA1 EDAR MIR1-2 MIR133A1 LINC01123 RPUSD3
LOC100289090 IER3IP1 SAMD5 MIB1 ZNF493 MTRNR2L7 WWOX MIR4319 COMMD3-BMI1 BMI1 COMMD3 CNDP1 CNTN4 TTLL3 ZNF730 LIMS3-LOC440895 LIMS3 RGPD5 LOC440895 LOC100506563 MIR4266 SCARNA17 ACAA2 SETBP1 MRO
ZNF257 ZNF91 POU3F3 SNRPD1 UXS1 ZNF676 MIR3591 MIR122 ZNF729 SKOR2 NT5DC4 NEDD4L GABRG3 DISP2

Low copy number (575):
RIN2, PRNT, PRND, SCP2D1, SLC24A3, LOC100287166, LOC284788, LOC100130264, LOC100270804, PAX1, SCP2D1-AS1, LINC00652, PRNP, LOC339593, ZIC3, NACA, PRIM1, PTGES3, LOC100507461, LINC00879, OR6C4, OR2AP1, HSD17B6, RBMS2, RGS21,
OR6C68, RGS18, PSME4, MICOS10P1, N4BP2L2-IT2, ZIC4, ZIC1, LOC440982, EPHA3, DLEU1, GPR75-ASB3, MIR3682, GPR75, MIR3613, CLHC1, ASB3, TRIM13, MTIF2, RPS27A, CHAC2, PRORSD1P, ERLEC1, SPRYD7, CTAGE10P, ZNF654,
C3orf38, MIR15A, MIR16-1, KCNRG, CADM2, CGGBP1, RNU6-67P, SLITRK1, HTR1F, TNFSF13B, ABHD13, LINC02027, LINC00971, LINC00351, RNU6-72P, DTD1, SLITRK6, LINC00333, DLEU2, MIR5688, CADM2-AS2, THUMPD2, TMEM178A, GALM, LOC728730,
SLC8A1-AS1, SPTBN1, SLC8A1, LIG4, ZNF670, ZNF669, LINC02897, ZNF670-ZNF695, AHCTF1, ZNF695, LINC01341, KIF28P, NUP58, SCCPDH, ZNF124, N4BP2L2, CNST, MIRLET7I, OR2AK2, OR2L8, OR2M1P, OR2T6, OR2T8, OR2W3, OR2T1,
OR11L1, OR2L5, OR2L13, KATNAL1, OR2L1P, LINC01465, MTMR6, OR2M5, OR2L3, OR2L2, OR2M4, OR2M3, OR2M2, OR14A16, PAN3-AS1, PDS5B, TRIM58, RNU6-64P, RNU6-82P, OR14I1, OR2T27, OR2T34, OR2T35, OR2T5, OR2T3,
OR2T2, CDKL4, PAN3, POSTN, JAG1, MIR548X, LINC00547, UFM1, MYCBP2-AS1, FBXL3, RTN4, EML6, RPL23AP32, CIMIP6, IGSF11-AS1, IGSF11, TRPC4, OR2T4, CYP1B1-AS1, ATL2, CYP1B1, OR2M7, OR14C36, SETDB2, CDC42BPA,
OR2T33, HNRNPLL, KITLG, OR2T12, MAB21L1, OR6C76, OR6C3, OR6C70, OR6C75, OR6C65, ATP2B1, CPB2-AS1, LINC00348, OR10A7, OR6C74, PIBF1, OR6C1, DIS3, HTR2B, LOC100506944, RNU6-79P, LINC01549, BTG3, CXADR, TMPRSS15,
LINC03147, C21orf91-OT1, USP25, MIR99AHG, C21orf91, SAMSN1, MIR125B2, RBM11, MIRLET7C, LIPI, CHODL, ABCC13, MIR99A, HSPA13, SAMSN1-AS1, DACH1, SLX4IP, CAB39L, THOC2, OR2T29, OR2G6, MIR3923, ROBO1, RMDN2, MYCBP2,
LINC00433, GPC5-AS1, TSC22D1, LINC00353, SLITRK5, MIR4500HG, MIR4500, NBEA, MIR548AS, RNU6-75P, LINC00559, MIR622, SKAP2, LUZP4, TFB2M, STAG1, LOC255654, MIR3916, VN1R5, OR6C6, OR1C1, OR6F1, CARF, NBEAL1, LOC648771,
OR13G1, DNAJA2, GPT2, MYLK3, VPS35, SHCBP1, ORC6, LRCH2, NRIP1, LOC388813, LINC00571, TMTC2, HDIP1, TTC32, ZC3H13, DIAPH3-AS1, MTF2, PCDH20, ACYP2, TSPYL6, CLINT1, RBMXL3, MIR548X2, LOC730236, PCDH9-AS3,
HNF4G, CPB2, MGAT4C, TMTC3, SLC6A15, COP1, CEP290, TSPAN19, ZC3H11D, LRRIQ1, ALX1, RLIG1, MKRN9P, PCDH9, TEX11, LOC100131564, DR1, ATP2B1-AS1, PCDH9-AS2, XIAP, UGGT2, IL13RA2, MIR1256, SCARNA3, OR6C2,
CRLF3, LINC01432, ATAD5, RRM2B, SDR9C7, NCOA1, LINC00410, NETO2, MCF2L, LINC00615, CCER1, KERA, LUM, EPYC, DCN, VPS13B, BRINP3, MIR448, PCDH17, PROS1, ARL13B, STX19, HTR2C, DHFR2, NSUN3,
DGKH, N4BP2, SNORA35, MIR1912, MIR764, MIR1264, LOC344967, MIR3169, MIR1911, NAXD, MIR1298, BBIP1, RPL13AP6, SHOC2, MIR548E, RASSF9, NTS, RTKN2, MAP4K3, KLHL1, INSL5, ATXN8OS, OR9K2, ACAP2, CCDC18,
LINC00550, CPXCR1, LGALS9B, CDRT15L2, KRT16P3, DNAI4, TDRD3, ZZZ3, TMED5, DOCK7, FAM157A, BRWD3, WDR35, CAMLG, C5orf24, SEC24A, DDX46, TENT5D, ITFG1, GXYLT1, DBR1, MIER1, ANKRD26P1, MIR586, UBR5,
GPC5, ATP13A3, ANKHD1, GLS, ANKHD1-EIF4EBP3, ATP11B, KLHL4, BAZ2A, WDR12, PRR20A, PRR20B, PRR20C, PRR20D, PRR20E, ATP5F1B, MIR4680, SNORD59B, SNORD59A, PCDH11X, PSMD1, RNU6-81P, OR7E156P, LOC647264, UBE2DNL, HS3ST3B1,
SNORA59B, ANKRD30BP2, LOC100128288, TGIF2LX, USP33, VENTXP1, SKIL, PRKCI, MIGA1, STAP1, KRABD2, TASP1, RPL26, CEP70, DCAF8L2, MAGEB10, NDEL1, RNF222, DCAF8L1, DIAPH2, MYH10, ESF1, USP9X, TESPA1, SEL1L2,
NDUFAF5, SHMT1, ALOX15P1, MIR4520-1, MIR4520-2, MGC12916, BFSP1, NEUROD4, SLC13A5, FRA10AC1, XAF1, YIPF4, FBXO39, NLRC4, C17orf100, PDCD4, DSERG1, PCSK2, LINC00687, PPP4R3C, SPTLC3, LOC100505515, PCCA, SLC7A11-AS1, LINC00616,
TEKT1, JAK2, SLC4A7, SUPT3H, MED31, TWF1, IRAK4, PUS7L, CCDC144NL, PABPC5, IRAK1BP1, KLF5, DYNLT2B, IL1RAPL1, SLC16A7, ZYG11B, CPNE8, FLT3, EVPLL, PSPC1, ORC4, SLC30A6, NBPF22P, PHIP, ANGPTL3,
LOC100507664, DIAPH3, AGO3, NT5M, COPS3, RFX3, TMCC1, CCDC144CP, PAQR9, ANKRD44, ZNF286B, MIR4765, LOC100507389, PCOLCE2, TMEM117, AGPS, TBC1D28, FOXO3B, FBXW10, TVP23B, TMCC1-DT, PRPSAP2, COX10, PIK3R4, PPHLN1,
ATP2C1, MIR5704, ADAMTS20, FUBP1, DNAJB4, NEXN-AS1, NEXN, BTBD3, SAR1B, LYPD8, ELAC2, SULT1E1, SULT1B1, DCUN1D1, ASTE1, MIR1269A, CCNC, TSTD3P, KIZ, ALDH3A2, METTL25, LOC100128905, KRT17P5, MIR548M, MAGEB16,
PHC3, NKX2-2, RALGAPA2, ZCRB1, YAF2, SLC2A13, XRN2, MYH13, PPP2R3A, KIF21A, USP45, CDRT15P1, EPHA5, SLC47A2, SMIM26, CCDC144BP, PIK3CB, SEC23B, NAA20, MIR610, LAMP5, CRNKL1, SPECC1, INSM1, ALOX12P2,
LOC256374, RBBP9, FAIM, POLR3F, MIR3192, ASH1L-AS1, MUCL1, TM4SF19-DYNLT2B, DZANK1, MYOCD, OTOR, SNRPB2, CFAP61, ACTL6A, ALDH3A1, MIR5007, CDRT15, CFAP52, KIF18A, ARHGAP44, TM4SF19, MPHOSPH8, CFAP47, MRPL47, NDUFB5,
PHKB, ODAM, TEKT3, MIR4731, PMP22, LOC401134, NLRP3, OR2B11, CSN2, SF3B1, TFDP2, DLG1, SLC7A11, ATP1B3, CSN1S1, DNAJC13, LOC100289361, HTN3, STATH, LGALS9C, GK5, NPHP3-ACAD11, UBA5, ACKR4, ACAD11

Set: NCI-H1792
disease: adenocarcinoma (lung primary) (Cell Line Ontology, CLO_0008019)
